# Smith-McCort dysplasia 2

Organism: Rattus norvegicus
Source: Rat Genome Database disease ontology annotations
Evidence codes: ISO sequence orthology; ISS sequence or structural similarity

A Smith-McCort dysplasia that is characterized by short trunk dwarfism with a barrel-shaped chest, rhizomelic limb shortening and that has material basis in homozygous or compound heterozygous mutation in the RAB33B gene on chromosome 4q31.

Genes annotated directly (1):
- Rab33b (RAB33B, member RAS oncogene family): ISO from OMIM; ISO from ClinVar PMID:25741868; ISS from MouseDO

Identifier: DOID:0081271
Synonyms: SMC2
Parent terms: is a Smith-McCort dysplasia
